Gene set: PMC4657734 F1
Species: Homo sapiens
Database: Enrichr library PFOCR Pathways 2023
Study: PMC4657734
Set type: genes read from a pathway figure of a published paper
Resource: https://pfocr.wikipathways.org/

Genes (9):
- ATF2 (activating transcription factor 2)
- CDC42 (cell division cycle 42)
- RAC1 (Rac family small GTPase 1)
- SMAD2 (SMAD family member 2)
- SMAD3 (SMAD family member 3)
- SMAD4 (SMAD family member 4)
- SMURF1 (SMAD specific E3 ubiquitin protein ligase 1)
- TRAF4 (TNF receptor associated factor 4)
- TRAF6 (TNF receptor associated factor 6)
